# nucleus of the tract of the anterior commissure

Organism: Danio rerio
Source: Alliance of Genome Resources curated wild-type expression
Aspect: zebrafish anatomy

Telencephalic nucleus from which the axons of the anterior commissure originate.

Genes expressed here (5):
- myo10l1 (myosin X, like 1): (Pharyngula:Prim-15, RNA in situ) PMID:18078791
- myo5aa (myosin VAa): (Pharyngula:Prim-5, RNA in situ) PMID:18078791
- pou3f1 (POU class 3 homeobox 1): (Pharyngula:Prim-25, RNA in situ) PMID:8674416
- rab33a (RAB33A, member RAS oncogene family): (Pharyngula:Prim-5, RNA in situ) PMID:30755680; (Pharyngula:Prim-25, RNA in situ) PMID:30755680
- rab33ba (RAB33B, member RAS oncogene family a): (Pharyngula:Prim-5, RNA in situ) PMID:30755680; (Pharyngula:Prim-25, RNA in situ) PMID:30755680

Identifier: ZFA:0001339
Synonyms: ntAC
Parent terms: is a telencephalic nucleus
